cognitive disorder
Xenopus laevis, Alliance of Genome Resources disease annotations

A disease of mental health that affects cognitive functions including memory processing, perception and problem solving.

Identifier: DOID:1561
Synonyms: Clerambault syndrome; cognition disorder; Cognition Disorders; cognitive disease; Delirium, Dementia, Amnestic, Cognitive Disorders; Kandinsky Syndrome
Parent terms: is a disease of mental health
Child terms with annotated genes: X-linked female-restricted neurodegenerative disorder with Parkinsonism and cognitive impairment (1); Huntington's disease-like 2 (1); hereditary spastic paraplegia 75 (2); amnestic disorder (6); Huntington's disease (118); dementia (658); anxiety disorder (70); psychotic disorder (233); mood disorder (212); subacute delirium (12); Cognitive Dysfunction (6)
Further genes annotated only to more specific terms: 924
Evidence codes: IEA electronic annotation

Associated genes (26):
- apoe.L (apolipoprotein E L homeolog): implicated via orthology, IEA based on APOE (Hsa)
- csf3.S (colony stimulating factor 3 S homeolog): implicated via orthology, IEA based on CSF3 (Hsa)
- fgf2.S (fibroblast growth factor 2 S homeolog): implicated via orthology, IEA based on FGF2 (Hsa)
- esr2.L (estrogen receptor 2 L homeolog): implicated via orthology, IEA based on ESR2 (Hsa)
- apbb2.S (amyloid beta precursor protein binding family B member 2 S homeolog): implicated via orthology, IEA based on APBB2 (Hsa)
- apoe.S (apolipoprotein E S homeolog): implicated via orthology, IEA based on APOE (Hsa)
- nkain2.L (Sodium/potassium transporting ATPase interacting 2 L homeolog): implicated via orthology, IEA based on NKAIN2 (Hsa)
- hsp90aa1.L (heat shock protein 90kDa alpha family class A member 1 L homeolog): marker via orthology, IEA based on HSP90AA1 (Hsa)
- app.S (amyloid beta precursor protein S homeolog): implicated via orthology, IEA based on APP (Hsa)
- adipoq.L (adiponectin, C1Q and collagen domain containing L homeolog): marker via orthology, IEA based on ADIPOQ (Hsa)
- csf3.L (colony stimulating factor 3 L homeolog): implicated via orthology, IEA based on CSF3 (Hsa)
- comt.2.S (catechol-O-methyltransferase gene 2 S homeolog): implicated via orthology, IEA based on COMT (Hsa)
- comt.S (catechol-O-methyltransferase S homeolog): implicated via orthology, IEA based on COMT (Hsa)
- tardbp.L (TAR DNA binding protein L homeolog): marker via orthology, IEA based on TARDBP (Hsa)
- apbb2.L (amyloid beta precursor protein binding family B member 2 L homeolog): implicated via orthology, IEA based on APBB2 (Hsa)
- dbn1.L (drebrin 1 L homeolog): marker via orthology, IEA based on DBN1 (Hsa)
- dbn1.S (drebrin 1 S homeolog): marker via orthology, IEA based on DBN1 (Hsa)
- gsr.L (glutathione reductase L homeolog): marker via orthology, IEA based on GSR (Hsa)
- fgf2.L (fibroblast growth factor 2 L homeolog): implicated via orthology, IEA based on FGF2 (Hsa)
- comt.L (catechol-O-methyltransferase L homeolog): implicated via orthology, IEA based on COMT (Hsa)
- adipoq.S (adiponectin, C1Q and collagen domain containing S homeolog): marker via orthology, IEA based on ADIPOQ (Hsa)
- bdnf.L (brain-derived neurotrophic factor L homeolog): implicated via orthology, IEA based on BDNF (Hsa)
- app.L (amyloid beta precursor protein L homeolog): implicated via orthology, IEA based on APP (Hsa)
- bdnf.S (brain-derived neurotrophic factor S homeolog): implicated via orthology, IEA based on BDNF (Hsa)
- tardbp.S (TAR DNA binding protein S homeolog): marker via orthology, IEA based on TARDBP (Hsa)
- ghrh.L (growth hormone releasing hormone L homeolog): implicated via orthology, IEA based on GHRH (Hsa)
